Organism: Drosophila melanogaster
Source: FlyEnrichr library GO Biological Process 2018
Set type: genes annotated to a Gene Ontology biological process

Genes (82):
- ac (achaete)
- Nup358 (Nucleoporin 358kD)
- svp (seven up)
- l(1)sc (lethal of scute)
- pea (peanuts)
- Brr2 (Brr2 U5 snRNP complex subunit)
- Rac1 (Rac1)
- Cap-D2 (CAP-D2 condensin subunit)
- Timp (Tissue inhibitor of metalloproteases)
- 18w (18 wheeler)
- gsb (gooseberry)
- vnd (ventral nervous system defective)
- Sce (Sex combs extra)
- brat (brain tumor)
- oc (ocelliless)
- tin (tinman)
- Surf6 (Surfeit 6)
- hb (hunchback)
- ago (archipelago)
- Dscam1 (Down syndrome cell adhesion molecule 1)
- nolo (no long nerve cord)
- Pvr (PDGF- and VEGF-receptor related)
- neur (neuralized)
- Psc (Posterior sex combs)
- wit (wishful thinking)
- seq (sequoia)
- Pcl (Polycomblike)
- loco (locomotion defects)
- htl (heartless)
- Mmp2 (Matrix metalloproteinase 2)
- robo2 (roundabout 2)
- Galphao (G protein alpha subunit o)
- CycE (Cyclin E)
- if (inflated)
- mute (muscle wasted)
- Kr (Kruppel)
- Antp (Antennapedia)
- numb (numb)
- mys (myospheroid)
- sti (sticky)
- gbb (glass bottom boat)
- kuz (kuzbanian)
- Mmp1 (Matrix metalloproteinase 1)
- dl (dorsal)
- Delta (delta)
- mira (miranda)
- Rcc1 (Regulator of chromosome condensation 1)
- hkb (huckebein)
- dap (dacapo)
- nub (nubbin)
- Ctr9 (Ctr9)
- mop (myopic)
- dimm (dimmed)
- Notum (notum)
- run (runt)
- ap (apterous)
- Scm (Sex comb on midleg)
- kn (knot)
- E2f1 (E2F transcription factor 1)
- lbe (ladybird early)
- Abl (Abl tyrosine kinase)
- Dr (Drop)
- Mad (Mothers against dpp)
- glu (gluon)
- sim (single-minded)
- Galphai (G protein alpha subunit i)
- Pka-R1 (Protein kinase, cAMP-dependent, regulatory subunit type 1)
- grh (grainy head)
- sc (scute)
- brm (brahma)
- CycT (Cyclin T)
- Prp8 (pre-mRNA processing factor 8)
- ind (intermediate neuroblasts defective)
- ems (empty spiracles)
- robo3 (roundabout 3)
- wor (worniu)
- moody (moody)
- pros (prospero)
- eya (eyes absent)
- cas (castor)
- N (Notch)
- Pc (Polycomb)

Gene set: ventral cord development (GO:0007419)
